Organism: Xenopus laevis
Source: Alliance of Genome Resources disease annotations
Evidence codes: IEA electronic annotation

Associated genes (2):
- fgf16.L (fibroblast growth factor 16 L homeolog): implicated via orthology, IEA based on FGF16 (Hsa)
- fgf16.S (fibroblast growth factor 16 S homeolog): implicated via orthology, IEA based on FGF16 (Hsa)

Disease: syndactyly type 8
A syndactyly characterized by isolated fusion of the fourth and fifth metacarpals that has material basis in hemizygous or homozygous mutation in the FGF16 gene on chromosome Xq21.1.
Identifier: DOID:0111813
Synonyms: fusion of metacarpals 4 and 5; Metacarpal 4 5 Fusion; MF4
Parent terms: is a X-linked recessive disease; is a syndactyly; is a Congenital Hand Deformities
